BL5166 (CDKN2A)
Homo sapiens, Harmonizome dataset NURSA Protein Complexes

Set type: protein complex
Association: protein-protein complex associations by identification of protein in complex recovered using IP-MS
Measurement: protein complex by immuno-precipitation followed by mass spectrometry

Genes (170):
GTF2I, IQGAP1, DDX19A, POLR1E, RUVBL2, HSPB1, KPNA1, PGAM5, DDX52, EEF1A1, TOP2A, GCN1, ZNF148, ACTB, HSPD1, ABCA1, NIBAN2, HNRNPK, NELFB, EIF4A2, CLASP2, GTF2IRD2B, RUVBL1, PTBP1, FLACC1,
NDRG1, HNRNPA1, RFC3, LOC100130283, DSP, PCBP2, TMPO, PCMTD1, CCT5, TRIM28, DSG1, TAP1, CHD8, TARDBP, RANGAP1, CDC7, MKI67, TUBB6, EFTUD2, RPL13, C4B, HSPA1B, RAVER1, HSPA1L, FGFR3,
HLTF, DDIT4, ATR, GATAD2A, DIDO1, NACC1, EXOSC6, SF3A1, ACTA1, INTS1, SLC16A7, HSP90AB1, ANLN, DDX17, FHL3, CKAP5, ANKRD62, PARP1, ENO1, NUCLEOLIN, TRIM21, PIAS2, DNM2, GTF3C3, KIF23,
HSP90B1, HSPA2, MGA, CDK6, FOXO4, EIF2S1, HERC2, DNAJA1, RFC2, DCTPP1, HSPA8, POLR1A, SPTBN2, MTA2, PHC3, TRIP13, ACTL6A, PUF60, SEPTIN9, SMARCA4, CC2D2A, SFPQ, ACTG1, GAPDH, SNRNP200,
NAT10, TUBA3E, TUBA1C, DDX46, BICD2, HCFC1, TUBB, RPS27A, ACTC1, U2AF1, CENPE, SYNE2, HELLS, HSP90AA1, CCND3, KIF2C, EEF1A2, DDB1, WIZ, EIF4A3, EIF4G1, MDN1, ZFP91, SMARCC2, POLDIP3,
RPL8, SMC3, B3GLCT, LMNA, TKT, NOLC1, BSN, HSPA5, HNRNPU, RFC4, AHCTF1, TOP3B, CUL4A, FGR, PCBP3, NUMA1, ENO3, TCOF1, MAD1L1, TPR, PCBP1, CDKN2A, PSMC2, RBBP7, RBM39,
HSPA6, SP1, RIF1, DDX5, CARD14, CCT2, DCD, CDK4, CDKN2B, SPACA7, CCAR2, RACGAP1, TPX2, TUBB4B, TUBB2A, RRN3, HNRNPM, MATR3, RAD50, DDX39A
